Organism: Homo sapiens
Source: Human Phenotype Ontology gene annotations

Genes with this phenotype in their diseases (9):
- DSP (desmoplakin): lethal acantholytic epidermolysis bullosa (OMIM:609638, 1/1)
- ITGB4 (integrin subunit beta 4): Localized junctional epidermolysis bullosa (ORPHA:251393, very rare)
- LAMC2 (laminin subunit gamma 2): Severe generalized junctional epidermolysis bullosa (ORPHA:79404, occasional)
- COL17A1 (collagen type XVII alpha 1 chain): Late-onset junctional epidermolysis bullosa (ORPHA:79406); Localized junctional epidermolysis bullosa (ORPHA:251393, very rare)
- COL7A1 (collagen type VII alpha 1 chain): Autosomal recessive generalized dystrophic epidermolysis bullosa, severe form (ORPHA:79408, very frequent); Recessive dystrophic epidermolysis bullosa inversa (ORPHA:79409, occasional); recessive dystrophic epidermolysis bullosa (OMIM:226600); 3 more
- LAMA3 (laminin subunit alpha 3): Severe generalized junctional epidermolysis bullosa (ORPHA:79404, occasional)
- KRT5 (keratin 5): epidermolysis bullosa simplex 2d, generalized, intermediate or severe, autosomal recessive (OMIM:619599, 1/1)
- MMP1 (matrix metallopeptidase 1): Autosomal recessive generalized dystrophic epidermolysis bullosa, severe form (ORPHA:79408, very frequent)
- LAMB3 (laminin subunit beta 3): Severe generalized junctional epidermolysis bullosa (ORPHA:79404, occasional)

Phenotype: Mitten deformity
Fusion of the hands and feet by a thin membrane of skin (scarring) seen in forms of dystrophic epidermolysis bullosa and leading to a "mitten" hand deformity.
Identifier: HP:0004057
Synonyms: Pseudosyndactyly
Parent terms: is a Abnormal hand morphology
